toxin resistance: decreased (part 3 of 8)
Saccharomyces cerevisiae S288C, Saccharomyces Genome Database phenotype annotations

The level of resistance to toxins, poisonous compounds that are produced by cells or organisms.

Child terms with annotated genes: toxin resistance: decreased (alamethicin F50) (26); toxin resistance: decreased (Ala-Eth) (53); toxin resistance: decreased (trichothecin) (120)

Genes whose perturbation gives this phenotype, continued:
- RNY1: null, systematic mutation set, alpha-synuclein PMID:14657499
- YLR365W: null, systematic mutation set, alpha-synuclein PMID:14657499
- IZH3: null, homozygous diploid, systematic mutation set, MUC7 12-mer, a derivative of a human cationic antimicrobial  PMID:23208710
- PAC10: null, systematic mutation set, Aβ42, decreased resistance to the toxicity of Aβ42, a 42 AA aggregate prone proteolytic product of the hum PMID:32054832
- IRC4: null, homozygous diploid, systematic mutation set, lactoferricin amino acids 1-11, a derivative of a human cati PMID:23208710
- THI7: null, systematic mutation set, alpha-synuclein PMID:14657499
- SEC7: conditional, classical genetics, semipermissive temperature (28-30°C) | aβ42, increased sensitivity to the toxicity of Aβ42, a 42 AA aggregate prone proteolytic product of the hu PMID:37640758; conditional, classical genetics, semipermissive temperature (28-30°C) | α-synuclein, increased sensitivity to the toxicity of α-synuclein PMID:37640758
- ERD1: null, homozygous diploid, competitive growth, MUC7 12-mer RKSYKCLHKRCR; cationic antimicrobial peptide derived from human salivary mucin PMID:19596888; null, homozygous diploid, systematic mutation set, cathelicidin KR20, a derivative of a human cationic antimicr PMID:23208710; null, homozygous diploid, systematic mutation set, histatin 12-mer, a derivative of a human cationic antimicrob PMID:23208710; 2 more
- SAC6: null, homozygous diploid, systematic mutation set, K. lactis zymocin; complete growth inhibition on exposure to 33% zymocin PMID:19503795
- PFK2: overexpression, systematic mutation set, α-synuclein, overexpression enhances toxicity of α-syn PMID:28131822
- SIL1: null, systematic mutation set, Aβ42, decreased resistance to the toxicity of Aβ42, a 42 AA aggregate prone proteolytic product of the hum PMID:32054832
- TAF12: conditional, systematic mutation set, permissive temperature (22°C) | Aβ42, decreased resistance to the toxicity of Aβ42, a 42 AA aggregate prone proteolytic product of the hum PMID:32054832
- RIM8: null, homozygous diploid, competitive growth, MUC7 12-mer RKSYKCLHKRCR; cationic antimicrobial peptide derived from human salivary mucin PMID:19596888; null, homozygous diploid, systematic mutation set, MUC7 12-mer, a derivative of a human cationic antimicrobial  PMID:23208710; null, homozygous diploid, systematic mutation set, cathelicidin KR20, a derivative of a human cationic antimicr PMID:23208710; 2 more
- SUR1: null, systematic mutation set, α-synuclein, nonessential gene that, when deleted, leads to extreme sensitivity to low levels of α-syn that would PMID:28131822; null, systematic mutation set, Aβ42, decreased resistance to the toxicity of Aβ42, a 42 AA aggregate prone proteolytic product of the hum PMID:32054832
- APC4: null, heterozygous diploid, systematic mutation set, cathelicidin KR20, a derivative of a human cationic antimicr PMID:23208710
- SEN1: conditional, systematic mutation set, permissive temperature (22°C) | Aβ42, decreased resistance to the toxicity of Aβ42, a 42 AA aggregate prone proteolytic product of the hum PMID:32054832
- GSF2: null, systematic mutation set, α-synuclein, nonessential gene that, when deleted, leads to extreme sensitivity to low levels of α-syn that would PMID:28131822
- RNR1: null, homozygous diploid, systematic mutation set, K. lactis zymocin; complete growth inhibition on exposure to 33% zymocin PMID:19503795
- STU1: conditional, systematic mutation set, permissive temperature (22°C) | Aβ42, decreased resistance to the toxicity of Aβ42, a 42 AA aggregate prone proteolytic product of the hum PMID:32054832
- SHE4: null, homozygous diploid, competitive growth, MUC7 12-mer RKSYKCLHKRCR; cationic antimicrobial peptide derived from human salivary mucin PMID:19596888; null, homozygous diploid, systematic mutation set, lactoferricin amino acids 1-11, a derivative of a human cati PMID:23208710; null, systematic mutation set, Aβ42, decreased resistance to the toxicity of Aβ42, a 42 AA aggregate prone proteolytic product of the hum PMID:32054832
- BUD16: null, homozygous diploid, systematic mutation set, K. lactis zymocin; complete growth inhibition on exposure to 66% zymocin PMID:19503795
- COG7: null, systematic mutation set, α-synuclein, nonessential gene that, when deleted, leads to extreme sensitivity to low levels of α-syn that would PMID:28131822; null, systematic mutation set, Aβ42, decreased resistance to the toxicity of Aβ42, a 42 AA aggregate prone proteolytic product of the hum PMID:32054832
- YBR013C: null, systematic mutation set, alpha-synuclein PMID:14657499
- TUS1: overexpression, systematic mutation set, α-synuclein, overexpression enhances toxicity of α-syn PMID:28131822
- SLF1: overexpression, systematic mutation set, TDP-43; human RNA-binding protein that forms inclusions and aggregates in ALS disease models PMID:24336168
- VMA10: null, homozygous diploid, systematic mutation set, K. lactis zymocin; complete growth inhibition on exposure to 66% zymocin PMID:19503795
- MCT1: null, systematic mutation set, α-synuclein, nonessential gene that, when deleted, leads to extreme sensitivity to low levels of α-syn that would PMID:28131822
- FUS2: null, systematic mutation set, α-synuclein, nonessential gene that, when deleted, leads to extreme sensitivity to low levels of α-syn that would PMID:28131822
- YEF3: repressible, systematic mutation set, TDP-43; human RNA-binding protein that forms inclusions and aggregates in ALS disease models PMID:23104007; null, heterozygous diploid, systematic mutation set, MUC7 12-mer, a derivative of a human cationic antimicrobial  PMID:23208710
- LIA1: null, systematic mutation set, Aβ42, decreased resistance to the toxicity of Aβ42, a 42 AA aggregate prone proteolytic product of the hum PMID:32054832
- RRS1: conditional, systematic mutation set, permissive temperature (22°C) | Aβ42, decreased resistance to the toxicity of Aβ42, a 42 AA aggregate prone proteolytic product of the hum PMID:32054832
- RIM101: null, homozygous diploid, competitive growth, MUC7 12-mer RKSYKCLHKRCR; cationic antimicrobial peptide derived from human salivary mucin PMID:19596888; null, homozygous diploid, systematic mutation set, MUC7 12-mer, a derivative of a human cationic antimicrobial  PMID:23208710; null, homozygous diploid, systematic mutation set, cathelicidin KR20, a derivative of a human cationic antimicr PMID:23208710; 2 more
- NOP8 (Nop8p): null, heterozygous diploid, systematic mutation set, cathelicidin KR20, a derivative of a human cationic antimicr PMID:23208710; null, heterozygous diploid, systematic mutation set, histatin 12-mer, a derivative of a human cationic antimicrob PMID:23208710
- RPS21B: null, homozygous diploid, systematic mutation set, MUC7 12-mer, a derivative of a human cationic antimicrobial  PMID:23208710; null, homozygous diploid, systematic mutation set, histatin 12-mer, a derivative of a human cationic antimicrob PMID:23208710
- SPF1: null, systematic mutation set, Aβ42, decreased resistance to the toxicity of Aβ42, a 42 AA aggregate prone proteolytic product of the hum PMID:32054832
- EDE1: null, homozygous diploid, systematic mutation set, cathelicidin KR20, a derivative of a human cationic antimicr PMID:23208710; null, homozygous diploid, systematic mutation set, histatin 12-mer, a derivative of a human cationic antimicrob PMID:23208710; null, homozygous diploid, systematic mutation set, lactoferricin amino acids 1-11, a derivative of a human cati PMID:23208710
- YPL136W: null, systematic mutation set, alpha-synuclein PMID:14657499
- SIP5: null, homozygous diploid, systematic mutation set, MUC7 12-mer, a derivative of a human cationic antimicrobial  PMID:23208710; null, homozygous diploid, systematic mutation set, cathelicidin KR20, a derivative of a human cationic antimicr PMID:23208710; null, homozygous diploid, systematic mutation set, lactoferricin amino acids 1-11, a derivative of a human cati PMID:23208710
- MAD1: null, systematic mutation set, alpha-synuclein PMID:14657499
- PHM8 (bifunctional nucleotidase/lysophosphatidic acid phosphatase): null, classical genetics, HD20Q; Huntingtin protein, exon1 containing 20 polyglutamine repeats PMID:14657499; null, systematic mutation set, HD53Q; Huntingtin protein, exon1 containing 53 polyglutamine repeats PMID:14657499
- YSY6: null, systematic mutation set, Aβ42, decreased resistance to the toxicity of Aβ42, a 42 AA aggregate prone proteolytic product of the hum PMID:32054832
- RPL9A: null, homozygous diploid, systematic mutation set, MUC7 12-mer, a derivative of a human cationic antimicrobial  PMID:23208710
- SLY41 (Sly41p): overexpression, systematic mutation set, α-synuclein, overexpression enhances toxicity of α-syn PMID:28131822
- ADE16: overexpression, systematic mutation set, α-synuclein, overexpression enhances toxicity of α-syn PMID:28131822
- HBS1: null, systematic mutation set, alpha-synuclein PMID:14657499
- RRP14: repressible, systematic mutation set, TDP-43; human RNA-binding protein that forms inclusions and aggregates in ALS disease models PMID:23104007
- CVM1: null, classical genetics, HD20Q; Huntingtin protein, exon1 containing 20 polyglutamine repeats PMID:14657499; null, systematic mutation set, HD53Q; Huntingtin protein, exon1 containing 53 polyglutamine repeats PMID:14657499
- SGN1: null, homozygous diploid, systematic mutation set, histatin 12-mer, a derivative of a human cationic antimicrob PMID:23208710
- NAM7 (ATP-dependent RNA helicase NAM7): null, homozygous diploid, systematic mutation set, MUC7 12-mer, a derivative of a human cationic antimicrobial  PMID:23208710; null, systematic mutation set, α-synuclein, nonessential gene that, when deleted, leads to extreme sensitivity to low levels of α-syn that would PMID:28131822
- WAR1: null, systematic mutation set, alpha-synuclein PMID:14657499
- MDM20: null, homozygous diploid, systematic mutation set, K. lactis zymocin; complete growth inhibition on exposure to 33% zymocin PMID:19503795
- RPS30A: null, systematic mutation set, α-synuclein, nonessential gene that, when deleted, leads to extreme sensitivity to low levels of α-syn that would PMID:28131822
- STP2: null, classical genetics, HD20Q; Huntingtin protein, exon1 containing 20 polyglutamine repeats PMID:14657499; null, systematic mutation set, decreased resistance to alpha-synuclein and to HD53Q (Huntingtin protein exon1 with 53 polyglutamine PMID:14657499
- YOR292C: null, classical genetics, HD20Q; Huntingtin protein, exon1 containing 20 polyglutamine repeats PMID:14657499; null, systematic mutation set, HD53Q; Huntingtin protein, exon1 containing 53 polyglutamine repeats PMID:14657499
- HNT2: null, systematic mutation set, α-synuclein, nonessential gene that, when deleted, leads to extreme sensitivity to low levels of α-syn that would PMID:28131822
- GPI15: conditional, systematic mutation set, permissive temperature (22°C) | Aβ42, decreased resistance to the toxicity of Aβ42, a 42 AA aggregate prone proteolytic product of the hum PMID:32054832
- HPC2: null, systematic mutation set, α-synuclein, nonessential gene that, when deleted, leads to extreme sensitivity to low levels of α-syn that would PMID:28131822
- DLD1: null, systematic mutation set, α-synuclein, nonessential gene that, when deleted, leads to extreme sensitivity to low levels of α-syn that would PMID:28131822
- RPL36A: repressible, systematic mutation set, TDP-43; human RNA-binding protein that forms inclusions and aggregates in ALS disease models PMID:23104007
- JJJ2: null, homozygous diploid, systematic mutation set, cathelicidin KR20, a derivative of a human cationic antimicr PMID:23208710
- SLM5: null, homozygous diploid, systematic mutation set, MUC7 12-mer, a derivative of a human cationic antimicrobial  PMID:23208710; null, homozygous diploid, systematic mutation set, lactoferricin amino acids 1-11, a derivative of a human cati PMID:23208710
- VPS51: null, homozygous diploid, systematic mutation set, cathelicidin KR20, a derivative of a human cationic antimicr PMID:23208710; null, homozygous diploid, systematic mutation set, lactoferricin amino acids 1-11, a derivative of a human cati PMID:23208710; null, systematic mutation set, Aβ42, decreased resistance to the toxicity of Aβ42, a 42 AA aggregate prone proteolytic product of the hum PMID:32054832
- GIN4: null, homozygous diploid, systematic mutation set, K. lactis zymocin; complete growth inhibition on exposure to 33% zymocin PMID:19503795
- TOS3: overexpression, systematic mutation set, α-synuclein, overexpression enhances toxicity of α-syn PMID:28131822
- RNR4: null, homozygous diploid, systematic mutation set, K. lactis zymocin; complete growth inhibition on exposure to 33% zymocin PMID:19503795
- LAT1: null, homozygous diploid, systematic mutation set, K. lactis zymocin; complete growth inhibition on exposure to 66% zymocin PMID:19503795; null, systematic mutation set, α-synuclein, nonessential gene that, when deleted, leads to extreme sensitivity to low levels of α-syn that would PMID:28131822
- EDC3: null, classical genetics, increased proteotoxicity in the null mutant of EDC3, a gene that encodes a regulator of p-body assem PMID:42187823
- ERP1: null, systematic mutation set, α-synuclein, nonessential gene that, when deleted, leads to extreme sensitivity to low levels of α-syn that would PMID:28131822
- PRI1: null, heterozygous diploid, systematic mutation set, histatin 12-mer, a derivative of a human cationic antimicrob PMID:23208710
- YND1: null, systematic mutation set, Aβ42, decreased resistance to the toxicity of Aβ42, a 42 AA aggregate prone proteolytic product of the hum PMID:32054832
- MCD1: conditional, systematic mutation set, permissive temperature (22°C) | Aβ42, decreased resistance to the toxicity of Aβ42, a 42 AA aggregate prone proteolytic product of the hum PMID:32054832
- RSF2: null, homozygous diploid, systematic mutation set, cathelicidin KR20, a derivative of a human cationic antimicr PMID:23208710
- CTF4: null, homozygous diploid, systematic mutation set, K. lactis zymocin; complete growth inhibition on exposure to 33% zymocin PMID:19503795
- UBP1: null, systematic mutation set, α-synuclein, nonessential gene that, when deleted, leads to extreme sensitivity to low levels of α-syn that would PMID:28131822
- BEM1: null, homozygous diploid, systematic mutation set, K. lactis zymocin; complete growth inhibition on exposure to 33% zymocin PMID:19503795; conditional, systematic mutation set, permissive temperature (22°C) | Aβ42, decreased resistance to the toxicity of Aβ42, a 42 AA aggregate prone proteolytic product of the hum PMID:32054832
- GUP1: null, homozygous diploid, systematic mutation set, K. lactis zymocin; complete growth inhibition on exposure to 66% zymocin PMID:19503795; null, systematic mutation set, Aβ42, decreased resistance to the toxicity of Aβ42, a 42 AA aggregate prone proteolytic product of the hum PMID:32054832
- FAF1: null, heterozygous diploid, systematic mutation set, histatin 12-mer, a derivative of a human cationic antimicrob PMID:23208710
- SSH1: null, homozygous diploid, competitive growth, MUC7 12-mer RKSYKCLHKRCR; cationic antimicrobial peptide derived from human salivary mucin PMID:19596888; null, homozygous diploid, systematic mutation set, MUC7 12-mer, a derivative of a human cationic antimicrobial  PMID:23208710; null, homozygous diploid, systematic mutation set, cathelicidin KR20, a derivative of a human cationic antimicr PMID:23208710; 2 more
- PCA1 (cation-transporting P-type ATPase PCA1): null, systematic mutation set, alpha-synuclein PMID:14657499; null, homozygous diploid, systematic mutation set, MUC7 12-mer, a derivative of a human cationic antimicrobial  PMID:23208710; null, homozygous diploid, systematic mutation set, cathelicidin KR20, a derivative of a human cationic antimicr PMID:23208710; 1 more
- FMP23: null, systematic mutation set, α-synuclein, nonessential gene that, when deleted, leads to extreme sensitivity to low levels of α-syn that would PMID:28131822
- APQ12: null, systematic mutation set, α-synuclein, nonessential gene that, when deleted, leads to extreme sensitivity to low levels of α-syn that would PMID:28131822
- DBP2: null, heterozygous diploid, systematic mutation set, MUC7 12-mer, a derivative of a human cationic antimicrobial  PMID:23208710
- CDC48: conditional, classical genetics, permissive temperature (30°C), Htt103Q; Huntingtin protein, exon1 containing 103 polyglutamine repeats PMID:19015277; repressible, systematic mutation set, TDP-43; human RNA-binding protein that forms inclusions and aggregates in ALS disease models PMID:23104007; conditional, systematic mutation set, permissive temperature (22°C) | Aβ42, decreased resistance to the toxicity of Aβ42, a 42 AA aggregate prone proteolytic product of the hum PMID:32054832
- ELP6: null, homozygous diploid, systematic mutation set, MUC7 12-mer, a derivative of a human cationic antimicrobial  PMID:23208710; null, homozygous diploid, systematic mutation set, cathelicidin KR20, a derivative of a human cationic antimicr PMID:23208710
- OCA2: null, homozygous diploid, systematic mutation set, lactoferricin amino acids 1-11, a derivative of a human cati PMID:23208710
- MMS22: null, homozygous diploid, systematic mutation set, K. lactis zymocin; complete growth inhibition on exposure to 33% zymocin PMID:19503795
- YAP1: null, classical genetics, Theobroma cacao pathogenesis-related protein 10 (TcPR-10); slightly increased sensitivity PMID:19061401
- PHR1: repressible, systematic mutation set, TDP-43; human RNA-binding protein that forms inclusions and aggregates in ALS disease models PMID:23104007
- CAX4: null, homozygous diploid, systematic mutation set, K. lactis zymocin; complete growth inhibition on exposure to 33% zymocin PMID:19503795; overexpression, systematic mutation set, α-synuclein, overexpression enhances toxicity of α-syn PMID:28131822
- KEL1: overexpression, systematic mutation set, TDP-43; human RNA-binding protein that forms inclusions and aggregates in ALS disease models PMID:24336168
- XDJ1: null, systematic mutation set, Aβ42, decreased resistance to the toxicity of Aβ42, a 42 AA aggregate prone proteolytic product of the hum PMID:32054832
- MEF2: null, systematic mutation set, A. fumigatus gliotoxin PMID:18212113
- POX1: null, systematic mutation set, alpha-synuclein PMID:14657499; null, systematic mutation set, α-synuclein, nonessential gene that, when deleted, leads to extreme sensitivity to low levels of α-syn that would PMID:28131822
- CDC50: null, homozygous diploid, systematic mutation set, histatin 12-mer, a derivative of a human cationic antimicrob PMID:23208710; null, homozygous diploid, systematic mutation set, lactoferricin amino acids 1-11, a derivative of a human cati PMID:23208710
- FAB1: null, homozygous diploid, systematic mutation set, K. lactis zymocin; complete growth inhibition on exposure to 33% zymocin PMID:19503795
- PCL7: null, homozygous diploid, systematic mutation set, cathelicidin KR20, a derivative of a human cationic antimicr PMID:23208710; null, homozygous diploid, systematic mutation set, histatin 12-mer, a derivative of a human cationic antimicrob PMID:23208710
- RBA50: null, heterozygous diploid, systematic mutation set, MUC7 12-mer, a derivative of a human cationic antimicrobial  PMID:23208710; null, heterozygous diploid, systematic mutation set, cathelicidin KR20, a derivative of a human cationic antimicr PMID:23208710
- UTP6: null, heterozygous diploid, systematic mutation set, MUC7 12-mer, a derivative of a human cationic antimicrobial  PMID:23208710
- DOA1: conditional, systematic mutation set, permissive temperature (22°C) | Aβ42, decreased resistance to the toxicity of Aβ42, a 42 AA aggregate prone proteolytic product of the hum PMID:32054832
- SGF73: null, systematic mutation set, α-synuclein, nonessential gene that, when deleted, leads to extreme sensitivity to low levels of α-syn that would PMID:28131822
- RIM4: null, classical genetics, HD20Q; Huntingtin protein, exon1 containing 20 polyglutamine repeats PMID:14657499; null, systematic mutation set, HD53Q; Huntingtin protein, exon1 containing 53 polyglutamine repeats PMID:14657499
- COG8: null, systematic mutation set, Aβ42, decreased resistance to the toxicity of Aβ42, a 42 AA aggregate prone proteolytic product of the hum PMID:32054832
- MEI4 (Mei4p): null, systematic mutation set, alpha-synuclein PMID:14657499
- UBP2 (ubiquitin-specific protease UBP2): null, homozygous diploid, systematic mutation set, MUC7 12-mer, a derivative of a human cationic antimicrobial  PMID:23208710
- HXT4: repressible, systematic mutation set, TDP-43; human RNA-binding protein that forms inclusions and aggregates in ALS disease models PMID:23104007; null, homozygous diploid, systematic mutation set, lactoferricin amino acids 1-11, a derivative of a human cati PMID:23208710
- IAH1: null, systematic mutation set, Aβ42, decreased resistance to the toxicity of Aβ42, a 42 AA aggregate prone proteolytic product of the hum PMID:32054832
- FLC2: null, systematic mutation set, Aβ42, decreased resistance to the toxicity of Aβ42, a 42 AA aggregate prone proteolytic product of the hum PMID:32054832
- GCN20: null, homozygous diploid, systematic mutation set, cathelicidin KR20, a derivative of a human cationic antimicr PMID:23208710
- GEF1: null, homozygous diploid, systematic mutation set, K. lactis zymocin; complete growth inhibition on exposure to 66% zymocin PMID:19503795
- ECM21 (Ecm21p): null, homozygous diploid, systematic mutation set, cathelicidin KR20, a derivative of a human cationic antimicr PMID:23208710
- SWA2: null, systematic mutation set, Aβ42, decreased resistance to the toxicity of Aβ42, a 42 AA aggregate prone proteolytic product of the hum PMID:32054832
- CWH41 (mannosyl-oligosaccharide glucosidase): null, systematic mutation set, Aβ42, decreased resistance to the toxicity of Aβ42, a 42 AA aggregate prone proteolytic product of the hum PMID:32054832
- YBR284W: null, systematic mutation set, alpha-synuclein PMID:14657499; null, homozygous diploid, systematic mutation set, cathelicidin KR20, a derivative of a human cationic antimicr PMID:23208710
- YBR224W: null, systematic mutation set, α-synuclein, nonessential gene that, when deleted, leads to extreme sensitivity to low levels of α-syn that would PMID:28131822
- SUL1: overexpression, systematic mutation set, α-synuclein, overexpression enhances toxicity of α-syn PMID:28131822
- TSC10: null, heterozygous diploid, systematic mutation set, MUC7 12-mer, a derivative of a human cationic antimicrobial  PMID:23208710
- SLA1: null, homozygous diploid, systematic mutation set, K. lactis zymocin; complete growth inhibition on exposure to 33% zymocin PMID:19503795; conditional, systematic mutation set, permissive temperature (22°C) | Aβ42, decreased resistance to the toxicity of Aβ42, a 42 AA aggregate prone proteolytic product of the hum PMID:32054832; null, systematic mutation set, Aβ42, decreased resistance to the toxicity of Aβ42, a 42 AA aggregate prone proteolytic product of the hum PMID:32054832
- EDC1: null, systematic mutation set, α-synuclein, nonessential gene that, when deleted, leads to extreme sensitivity to low levels of α-syn that would PMID:28131822
- SOD1: null, homozygous diploid, systematic mutation set, K. lactis zymocin; partial growth inhibition on exposure to 66% zymocin; not inhibited by 33% zymoci PMID:19503795
- ABP1: null, homozygous diploid, systematic mutation set, MUC7 12-mer, a derivative of a human cationic antimicrobial  PMID:23208710; null, homozygous diploid, systematic mutation set, lactoferricin amino acids 1-11, a derivative of a human cati PMID:23208710; null, systematic mutation set, Aβ42, decreased resistance to the toxicity of Aβ42, a 42 AA aggregate prone proteolytic product of the hum PMID:32054832
- ERG4: null, homozygous diploid, systematic mutation set, K. lactis zymocin; complete growth inhibition on exposure to 66% zymocin PMID:19503795
- YCR085W: null, systematic mutation set, alpha-synuclein PMID:14657499
- DAK2: null, systematic mutation set, α-synuclein, nonessential gene that, when deleted, leads to extreme sensitivity to low levels of α-syn that would PMID:28131822; overexpression, systematic mutation set, α-synuclein, overexpression enhances toxicity of α-syn PMID:28131822
- HEF3: null, systematic mutation set, α-synuclein, nonessential gene that, when deleted, leads to extreme sensitivity to low levels of α-syn that would PMID:28131822
- CCT5 (chaperonin-containing T-complex subunit CCT5): conditional, systematic mutation set, permissive temperature (22°C) | Aβ42, decreased resistance to the toxicity of Aβ42, a 42 AA aggregate prone proteolytic product of the hum PMID:32054832
- SUA7: conditional, systematic mutation set, permissive temperature (22°C) | Aβ42, decreased resistance to the toxicity of Aβ42, a 42 AA aggregate prone proteolytic product of the hum PMID:32054832
- NOT5: null, classical genetics, K. lactis zymocin; 45% (v/v) PMID:12242498; null, homozygous diploid, systematic mutation set, K. lactis zymocin; complete growth inhibition on exposure to 33% zymocin PMID:19503795
- RPN2: conditional, classical genetics, permissive temperature (30°C), Htt103Q; Huntingtin protein, exon1 containing 103 polyglutamine repeats PMID:19015277
- GCD1: null, heterozygous diploid, systematic mutation set, MUC7 12-mer, a derivative of a human cationic antimicrobial  PMID:23208710
- YCP4: overexpression, systematic mutation set, α-synuclein, overexpression enhances toxicity of α-syn PMID:28131822
- COX10: null, systematic mutation set, α-synuclein, nonessential gene that, when deleted, leads to extreme sensitivity to low levels of α-syn that would PMID:28131822
- RAD27: null, systematic mutation set, α-synuclein, nonessential gene that, when deleted, leads to extreme sensitivity to low levels of α-syn that would PMID:28131822
- RPS16B: null, systematic mutation set, α-synuclein, nonessential gene that, when deleted, leads to extreme sensitivity to low levels of α-syn that would PMID:28131822
- HSH49: repressible, systematic mutation set, TDP-43; human RNA-binding protein that forms inclusions and aggregates in ALS disease models PMID:23104007
- SGF11: null, systematic mutation set, α-synuclein, nonessential gene that, when deleted, leads to extreme sensitivity to low levels of α-syn that would PMID:28131822
- YCR050C: null, systematic mutation set, alpha-synuclein PMID:14657499; null, homozygous diploid, competitive growth, MUC7 12-mer RKSYKCLHKRCR; cationic antimicrobial peptide derived from human salivary mucin PMID:19596888; null, homozygous diploid, systematic mutation set, lactoferricin amino acids 1-11, a derivative of a human cati PMID:23208710
- TUP1 (chromatin-silencing transcriptional regulator TUP1): null, homozygous diploid, systematic mutation set, K. lactis zymocin; complete growth inhibition on exposure to 33% zymocin PMID:19503795
- CLC1: null, homozygous diploid, systematic mutation set, K. lactis zymocin; complete growth inhibition on exposure to 33% zymocin PMID:19503795
- YFL032W: null, systematic mutation set, Aβ42, decreased resistance to the toxicity of Aβ42, a 42 AA aggregate prone proteolytic product of the hum PMID:32054832
- POR1: null, homozygous diploid, systematic mutation set, K. lactis zymocin; complete growth inhibition on exposure to 66% zymocin PMID:19503795; overexpression, systematic mutation set, α-synuclein, overexpression enhances toxicity of α-syn PMID:28131822
- ARL1: conditional, systematic mutation set, permissive temperature (22°C) | Aβ42, decreased resistance to the toxicity of Aβ42, a 42 AA aggregate prone proteolytic product of the hum PMID:32054832; null, systematic mutation set, Aβ42, decreased resistance to the toxicity of Aβ42, a 42 AA aggregate prone proteolytic product of the hum PMID:32054832
- ERG2: null, systematic mutation set, α-synuclein, nonessential gene that, when deleted, leads to extreme sensitivity to low levels of α-syn that would PMID:28131822; null, systematic mutation set, Aβ42, decreased resistance to the toxicity of Aβ42, a 42 AA aggregate prone proteolytic product of the hum PMID:32054832
- SLM4: null, homozygous diploid, systematic mutation set, K. lactis zymocin; partial growth inhibition on exposure to 66% zymocin; not inhibited by 33% zymoci PMID:19503795
- CUE3: null, systematic mutation set, Aβ42, decreased resistance to the toxicity of Aβ42, a 42 AA aggregate prone proteolytic product of the hum PMID:32054832
- GRE2: null, systematic mutation set, HD53Q; Huntingtin protein, exon1 containing 53 polyglutamine repeats PMID:14657499
- RPA43: overexpression, systematic mutation set, α-synuclein, overexpression enhances toxicity of α-syn PMID:28131822
- GIT1: null, homozygous diploid, systematic mutation set, MUC7 12-mer, a derivative of a human cationic antimicrobial  PMID:23208710; null, homozygous diploid, systematic mutation set, histatin 12-mer, a derivative of a human cationic antimicrob PMID:23208710; null, homozygous diploid, systematic mutation set, lactoferricin amino acids 1-11, a derivative of a human cati PMID:23208710
- PUP1: conditional, systematic mutation set, permissive temperature (22°C) | Aβ42, decreased resistance to the toxicity of Aβ42, a 42 AA aggregate prone proteolytic product of the hum PMID:32054832
- MNN10: null, homozygous diploid, systematic mutation set, K. lactis zymocin; complete growth inhibition on exposure to 66% zymocin PMID:19503795; conditional, systematic mutation set, permissive temperature (22°C) | Aβ42, decreased resistance to the toxicity of Aβ42, a 42 AA aggregate prone proteolytic product of the hum PMID:32054832; null, systematic mutation set, Aβ42, decreased resistance to the toxicity of Aβ42, a 42 AA aggregate prone proteolytic product of the hum PMID:32054832
